# molybdopterin cofactor metabolic process

Organism: Macaca mulatta
Source: Gene Ontology annotations
Aspect: biological process
Evidence codes: IBA biological aspect of ancestor; IEA electronic annotation

The chemical reactions and pathways involving the molybdopterin cofactor (Moco), essential for the catalytic activity of some enzymes, e.g. sulfite oxidase, xanthine dehydrogenase, and aldehyde oxidase. The cofactor consists of a mononuclear molybdenum (Mo-molybdopterin) or tungsten ion (W-molybdopterin) coordinated by one or two molybdopterin ligands.

Genes annotated directly (1):
- MOCOS (molybdenum cofactor sulfurase): involved in, IBA; IEA

Further genes annotated to more specific terms (5):
MOCS3, A0A5F7ZLS6, MOCS2, GPHN, MOCS1

Identifier: GO:0043545
Synonyms: Moco metabolic process; Moco metabolism; molybdopterin cofactor metabolism
Parent terms: is a organophosphate metabolic process; is a prosthetic group metabolic process
Child terms with annotated genes: Mo-molybdopterin cofactor metabolic process (6); molybdopterin cofactor biosynthetic process (6)
